# CHES-1-like (Checkpoint suppressor 1-like)

Organism: Drosophila melanogaster
Source: TFLink, small- and large-scale evidence

Targets (37):
Top1, TRAM, eIF2Bbeta, mRpL23, CG32115, eIF1, Pi3K21B, Ssl1, CG18549, CG7943, Vha16-5, Ndg, Chro, RpS28b, CG34126-RB, CG8892, Alg3, fok, RpL32, RpL28, Polr2F, CG31886, Hs2st, l(1)G0320, Trl,
sp3, RanGAP, eEF1gamma, RpL17, CG12299, Ugalt, RpS10b, htk, CG34126, l(2)not2, mRpS23, CenG1A
